# sulfur compound biosynthetic process (GO:0044272)

Organism: Caenorhabditis elegans
Source: WormEnrichr library GO Biological Process AutoRIF Predicted zscore
Set type: genes predicted for the term from their co-expression with genes already linked to it

Genes (200):
abts-3, acy-1, aex-3, arcp-1, atgp-1, atln-2, attf-4, B0198.3, bam-2, bug-1, C11E4.6, C14A11.2, C29H12.6, C35E7.2, C35E7.4, cah-2, ccb-1, cdkl-1, cest-19, cfi-1, che-12, che-3, cka-2, ckk-1, ckr-2,
cla-1, clip-1, cmk-1, cpna-5, ctbp-1, cutl-26, daf-19, daf-5, dep-1, dgk-1, dgk-3, DH11.5, dip-2, dmsr-1, dop-5, dyc-1, egl-19, egl-2, egl-30, exc-7, exp-2, F10E7.9, F21C10.3, F21D12.3, F25F8.1,
F26F12.3, F28E10.1, F31E3.2, F32B5.7, F33G12.6, F54C8.6, F54E4.3, F57C7.4, feh-1, fmil-1, frm-3, frm-8, gar-2, gbb-1, gcy-8, gfrl-1, glc-3, glr-1, gpa-7, gpcp-1, gpr-158, H10D18.1, hif-1, hlb-1, hlh-30,
ilcr-1, inpp-1, inx-1, islo-1, jac-1, jip-1, jnk-1, jph-1, K02A6.3, K05F1.6, K09F5.6, kin-29, lad-2, ldb-1, lgc-39, lin-14, lin-2, lin-59, M03C11.1, madd-2, madd-4, magi-1, mapk-15, marc-5, max-1,
mfsd-6, mig-38, mig-39, miz-1, mpz-1, nca-2, nep-11, nep-21, nep-26, nhr-1, nlg-1, nlr-1, nrx-1, olrn-1, pde-1, pde-4, pef-1, pitp-1, plc-1, plx-2, ptl-1, ptp-1, ptp-3, qui-1, rbf-1,
rgs-6, rhgf-1, rig-3, rpi-2, rpm-1, rpy-1, rrc-1, sad-1, seb-3, sem-4, shk-1, shl-1, shn-1, shw-1, sipa-1, slo-1, sma-9, snt-4, sol-1, spc-1, spv-1, stn-1, sto-2, sup-37, syd-1,
syg-1, T13H5.1, T28D6.4, tag-180, tag-278, tmc-1, toe-4, tpa-1, trk-1, tsp-7, twk-17, uig-1, unc-1, unc-10, unc-103, unc-104, unc-13, unc-14, unc-18, unc-2, unc-36, unc-41, unc-43, unc-44, unc-53,
unc-58, unc-7, unc-70, unc-73, unc-77, unc-79, unc-8, unc-80, unc-9, vab-3, W03G11.4, wdfy-3, Y43F8C.3, Y54G2A.26, Y64G10A.7, Y73F8A.5, Y97E10AR.1, Y9C2UA.1, zag-1, zfh-2, zfp-1, ZK265.7, ZK287.1, znf-474, zoo-1
